# Positive Regulation of Phosphate Metabolic Process (GO:0045937)

Organism: Homo sapiens
Source: Enrichr library GO Biological Process 2026
Set type: genes annotated to a Gene Ontology biological process
Resource: http://www.geneontology.org/

Genes (20):
- MIF (macrophage migration inhibitory factor)
- ANG (angiogenin)
- THBS1 (thrombospondin 1)
- IFNG (interferon gamma)
- FZD7 (frizzled class receptor 7)
- SRC (SRC proto-oncogene, non-receptor tyrosine kinase)
- EGF (epidermal growth factor)
- PTH (parathyroid hormone)
- DHX34 (DExH-box helicase 34)
- DSCAM (DS cell adhesion molecule)
- EREG (epiregulin)
- GLMN (glomulin)
- AVPR1B (arginine vasopressin receptor 1B)
- CD244 (CD244 molecule)
- GRB10 (growth factor receptor bound protein 10)
- SNCA (synuclein alpha)
- PTH1R (parathyroid hormone 1 receptor)
- EGFR (epidermal growth factor receptor)
- KCTD20 (potassium channel tetramerization domain containing 20)
- SDCBP (syndecan binding protein)
